Gene list: prrx1
Species: Homo sapiens
Database: Harmonizome dataset GeneRIF Biological Term Annotations
Description: paired related homeobox 1. The DNA-associated protein encoded by this gene is a member of the paired family of homeobox proteins localized to the nucleus. The protein functions as a transcription co-activator, enhancing the DNA-binding activity of serum response factor, a protein required for the induction of genes by growth and differentiation factors. The protein regulates muscle creatine kinase, indicating a role in the establishment of diverse mesodermal muscle types. Alternative splicing yields two isoforms that differ in abundance and expression patterns. [provided by RefSeq, Jul 2008] (NCBI Entrez Gene Database, 5396)
Set type: biological term
Association: gene-biological term associations from literature-supported statements describing functions of genes
Measurement: association by literature curation

Genes (6):
HOXA7, MIR124-1, MIR146B, OTX2, PITX1, PRRX1
